# autosomal dominant dystrophic epidermolysis bullosa

Organism: Xenopus laevis
Source: Alliance of Genome Resources disease annotations
Evidence codes: IEA electronic annotation

An epidermolysis bullosa dystrophica that is characterized by recurrent blistering at the level of the lamina densa secondary to minor trauma, limited to the nails, hands, feet, knees, and elbows, and has material basis in autosomal dominant inheritance of mutation in the COL7A1 gene, which encodes a protein that assists assembly of type VII collagen.

Associated genes (2):
- col7a1.L (collagen type VII alpha 1 chain L homeolog): implicated via orthology, IEA based on COL7A1 (Hsa)
- col7a1.S (collagen type VII alpha 1 chain S homeolog): implicated via orthology, IEA based on COL7A1 (Hsa)

Identifier: DOID:0080224
Synonyms: albopapuloid dominant dystrophic EB; Cockayne Touraine disease; DDEB; EBDCT; epidermolysis bullosa, Cockayne Touraine type; epidermolysis bullosa dystrophica, AD
Parent terms: is a autosomal dominant disease; is a epidermolysis bullosa dystrophica
Child terms with annotated genes: epidermolysis bullosa with congenital localized absence of skin and deformity of nails (2)
